AHCYL2 (Homo sapiens): relations recorded in curated interaction databases

AHCYL2 interacts with ABCF2 (IntAct/BioGRID) [PMID 28514442, 33961781]; ACTB (BioGRID) [PMID 34079125]; AHCY (BioGRID) [PMID 33961781]; AHCYL1 (IntAct/BioGRID) [PMID 28514442, 33961781]; ANKRD36B (BioGRID) [PMID 33961781]; ANP32B (BioGRID) [PMID 26344197]; ANP32E (BioGRID) [PMID 26344197]; ARHGAP24 (BioGRID) [PMID 36168627]; ARRB2 (IntAct/BioGRID) [PMID 28514442, 33961781]; ARSI (IntAct/BioGRID) [PMID 28514442, 33961781]; AXL (IntAct/BioGRID) [PMID 35384245]; BANP (IntAct/BioGRID) [PMID 28514442, 33961781]; BAP1 (IntAct/BioGRID) [PMID 19615732]; BTRC (BioGRID) [PMID 33961781]; C11orf52 (BioGRID) [PMID 34079125]; C1orf174 (BioGRID) [PMID 33961781]; CAB39 (IntAct/BioGRID) [PMID 28514442]; CAMKV (IntAct/BioGRID) [PMID 28514442, 32707033, 33961781]; CAPN10 (BioGRID) [PMID 33961781]; CAV1 (BioGRID) [PMID 34079125]; CDC14B (BioGRID) [PMID 33961781]; CDC42 (BioGRID) [PMID 31871319]; CEP72 (IntAct/BioGRID) [PMID 28514442, 33961781]; CLK1 (BioGRID) [PMID 33961781]; CLK3 (IntAct/BioGRID) [PMID 28514442, 33961781].
AHCYL2 interacts with CLK4 (IntAct/BioGRID) [PMID 23602568]; COBL (BioGRID) [PMID 33961781]; COPS5 (BioGRID) [PMID 31950832]; CPSF4 (BioGRID) [PMID 33961781]; CREB3L3 (BioGRID) [PMID 33961781]; CSNK1E (IntAct/BioGRID) [PMID 23455922]; CT45A5 (BioGRID) [PMID 33961781]; CTIF (BioGRID) [PMID 29395067]; DACT1 (BioGRID) [PMID 33961781]; DHX8 (IntAct/BioGRID) [PMID 26186194, 28514442, 33961781]; DKK2 (BioGRID) [PMID 33961781]; DOK4 (IntAct/BioGRID) [PMID 26186194, 28514442, 33961781]; DPP4 (BioGRID) [PMID 34709727]; DUSP11 (IntAct/BioGRID) [PMID 28514442, 33961781]; EEF1D (IntAct/BioGRID) [PMID 28514442, 33961781]; EFTUD2 (BioGRID) [PMID 28515276]; EGFR (IntAct/BioGRID) [PMID 35384245]; EN1 (BioGRID) [PMID 33961781]; EPHA4 (IntAct/BioGRID) [PMID 35384245]; EZR (IntAct/BioGRID) [PMID 29568061, 34079125]; FAM13A (IntAct/BioGRID) [PMID 32203420, 33961781]; FAM13C (IntAct/BioGRID) [PMID 26186194, 28514442, 33961781]; FBXW11 (IntAct/BioGRID) [PMID 28514442, 33961781]; FGF11 (BioGRID) [PMID 33961781]; FGF12 (BioGRID) [PMID 33961781].
AHCYL2 interacts with FGFR1 (IntAct/BioGRID) [PMID 35384245]; FOXD4 (IntAct/BioGRID) [PMID 28514442, 33961781]; FOXF2 (BioGRID) [PMID 33961781]; FOXK1 (IntAct/BioGRID) [PMID 28514442, 33961781]; FOXK2 (IntAct/BioGRID) [PMID 28514442, 33961781]; GJD3 (BioGRID) [PMID 34079125]; GREM2 (BioGRID) [PMID 33961781]; GRN (IntAct/BioGRID) [PMID 26186194, 28514442]; HEXIM1 (BioGRID) [PMID 29845934]; HEXIM2 (IntAct/BioGRID) [PMID 28514442, 33961781]; HNRNPL (BioGRID) [PMID 28611215]; HOXA5 (BioGRID) [PMID 33961781]; HOXB6 (IntAct/BioGRID) [PMID 28514442, 33961781]; HOXB9 (IntAct/BioGRID) [PMID 28514442, 33961781]; HOXC9 (IntAct/BioGRID) [PMID 26186194, 28514442, 33961781]; IKZF4 (BioGRID) [PMID 33961781]; JOSD2 (IntAct/BioGRID) [PMID 19615732, 26186194, 28514442, 33961781]; JUN (IntAct/BioGRID) [PMID 28514442]; KIF18B (IntAct/BioGRID) [PMID 28514442, 33961781]; KNDC1 (BioGRID) [PMID 33961781]; KRAS (BioGRID) [PMID 34079125]; LNP1 (BioGRID) [PMID 33961781]; MAPK4 (IntAct/BioGRID) [PMID 32707033, 33961781]; MAPT (IntAct) [PMID 35063084]; MARCKS (BioGRID) [PMID 34079125].
AHCYL2 interacts with MAST1 (IntAct/BioGRID) [PMID 32707033]; MBD3L2 (BioGRID) [PMID 33961781]; MSL1 (IntAct/BioGRID) [PMID 26186194, 28514442, 33961781]; NFKBIL1 (IntAct/BioGRID) [PMID 28514442, 33961781]; NTRK3 (IntAct/BioGRID) [PMID 35384245]; NUAK2 (IntAct/BioGRID) [PMID 28514442, 33961781]; ODAPH (IntAct/BioGRID) [PMID 28514442, 33961781]; PAK6 (IntAct/BioGRID) [PMID 32707033]; PDCD2L (IntAct/BioGRID) [PMID 28514442, 33961781]; PIP4K2A (IntAct/BioGRID) [PMID 28514442, 33961781]; PIP4K2B (IntAct/BioGRID) [PMID 28514442, 33961781]; PIP4K2C (IntAct/BioGRID) [PMID 28514442, 33961781]; PIP5K1A (IntAct/BioGRID) [PMID 28514442, 33961781]; PITX1 (BioGRID) [PMID 33961781]; PITX2 (IntAct/BioGRID) [PMID 26186194, 28514442, 33961781]; PLCD3 (IntAct/BioGRID) [PMID 28514442, 33961781]; PLEKHA2 (BioGRID) [PMID 33961781]; PLEKHJ1 (BioGRID) [PMID 33961781]; PRKN (BioGRID) [PMID 35256949]; PRNP (BioGRID) [PMID 29791485]; PSMD4 (BioGRID) [PMID 26344197]; PTPN1 (BioGRID) [PMID 32877691]; PTPN21 (BioGRID) [PMID 27432908]; RAB35 (BioGRID) [PMID 34079125]; RAC1 (BioGRID) [PMID 31871319].
AHCYL2 interacts with RASL10B (IntAct/BioGRID) [PMID 28514442, 33961781]; RBM23 (IntAct/BioGRID) [PMID 26186194, 28514442, 33961781]; RHOB (BioGRID) [PMID 31871319, 34079125]; RHOF (BioGRID) [PMID 31871319]; RHOU (BioGRID) [PMID 31871319]; RND3 (BioGRID) [PMID 31871319]; RPL17 (BioGRID) [PMID 26344197]; RPS6KA2 (BioGRID) [PMID 31678930]; RPS8 (BioGRID) [PMID 26344197]; SEC61B (BioGRID) [PMID 34079125]; SLX4 (IntAct) [PMID 19596235]; SNX20 (IntAct/BioGRID) [PMID 28514442, 33961781]; SOST (IntAct/BioGRID) [PMID 28514442, 33961781]; SRSF2 (BioGRID) [PMID 33961781]; STYK1 (IntAct/BioGRID) [PMID 35384245]; SYT2 (BioGRID) [PMID 33961781]; SYT6 (IntAct/BioGRID) [PMID 26186194, 28514442, 33961781]; TAFA3 (IntAct/BioGRID) [PMID 28514442, 33961781]; TFPI2 (BioGRID) [PMID 33961781]; TGIF2LY (IntAct/BioGRID) [PMID 28514442, 33961781]; TGOLN2 (IntAct/BioGRID) [PMID 29568061]; TRAF6 (IntAct) [PMID 17353931]; TRIM67 (BioGRID) [PMID 36215168]; UNKL (IntAct/BioGRID) [PMID 26186194, 28514442, 33961781]; VSX2 (IntAct/BioGRID) [PMID 26186194, 28514442, 33961781].
AHCYL2 interacts with WDR33 (IntAct/BioGRID) [PMID 28514442]; WDR48 (IntAct/BioGRID) [PMID 19615732]; XPO1 (BioGRID) [PMID 26673895]; ZBTB3 (BioGRID) [PMID 33961781]; ZBTB44 (BioGRID) [PMID 26186194]; ZC3H3 (IntAct/BioGRID) [PMID 26186194, 28514442, 33961781]; ZEB1 (BioGRID) [PMID 34462429]; ZIC2 (IntAct/BioGRID) [PMID 28514442, 33961781]; ZNF263 (IntAct/BioGRID) [PMID 28514442, 33961781]; ZNF414 (IntAct/BioGRID) [PMID 28514442, 33961781]; ZNF444 (IntAct/BioGRID) [PMID 26186194, 28514442, 33961781]; ZNF460 (BioGRID) [PMID 33961781]; ZNF641 (BioGRID) [PMID 33961781]; ZNHIT6 (IntAct/BioGRID) [PMID 28514442, 33961781].